Trichlorfon
Homo sapiens, Harmonizome dataset CTD Gene-Chemical Interactions

Link: http://ctdbase.org/detail.go?type=chem&acc=D014236
Set type: chemical
Association: gene-chemical associations by manual literature curation
Measurement: association by literature curation

Genes (17):
CASP3, CASP12, CHRM4, APP, ACHE, NFE2L2, CAT, BCL2, SERPINA3, BCHE, FSHB, STAR, CYP11A1, HNF4A, TP53, CHRM2, PNPLA6
